Organism: Homo sapiens
Source: Enrichr library Azimuth 2023
Set type: marker genes of a cell type
Resource: https://azimuth.hubmapconsortium.org/

Genes (9):
EPCAM, C1QTNF4, RHCE, CYTL1, SPTA1, AKAP12, CFAP73, AVP, RHAG

Gene list: Bone Marrow-L1-Hematopoeitic Stem And Progenitor Cell
